# Ntm

Organism: Mus musculus
Source: miEAA, miRTarBase mature

microRNAs (4):
- mmu-miR-15a-5p
- mmu-miR-207
- mmu-miR-1903
- mmu-miR-692
